GO term: proton-transporting two-sector ATPase complex
Species: Homo sapiens
Database: Gene Ontology annotations
Description: A large protein complex that catalyzes the synthesis or hydrolysis of ATP by a rotational mechanism, coupled to the transport of protons across a membrane. The complex comprises a membrane sector (F0, V0, or A0) that carries out proton transport and a cytoplasmic compartment sector (F1, V1, or A1) that catalyzes ATP synthesis or hydrolysis. Two major types have been characterized: V-type ATPases couple ATP hydrolysis to the transport of protons across a concentration gradient, whereas F-type ATPases, also known as ATP synthases, normally run in the reverse direction to utilize energy from a proton concentration or electrochemical gradient to synthesize ATP. A third type, A-type ATPases have been found in archaea, and are closely related to eukaryotic V-type ATPases but are reversible.
Identifier: GO:0016469
Synonyms: hydrogen-transporting two-sector ATPase complex
Parent terms: is a membrane protein complex
Child terms with annotated genes: proton-transporting V-type ATPase complex (29); proton-transporting two-sector ATPase complex, proton-transporting domain (15); proton-transporting two-sector ATPase complex, catalytic domain (13); proton-transporting ATP synthase complex (21)
Aspect: cellular component
Evidence codes: IEA electronic annotation; TAS traceable author statement

Genes annotated directly (6):
- ATP5F1A (ATP synthase F1 subunit alpha): part of, IEA
- ATP5F1B (ATP synthase F1 subunit beta): part of, IEA
- ATP6AP1 (ATPase H+ transporting accessory protein 1): part of, TAS PMID:8733135
- ATP6V1A (ATPase H+ transporting V1 subunit A): part of, TAS PMID:8463241
- ATP6V1C1 (ATPase H+ transporting V1 subunit C1): part of, TAS PMID:8250920
- ATP6V1E1 (ATPase H+ transporting V1 subunit E1): part of, TAS PMID:8250920

Further genes annotated to more specific terms (44):
- ATP5F1C (ATP synthase F1 subunit gamma)
- ATP5F1D (ATP synthase F1 subunit delta)
- ATP5F1E (ATP synthase F1 subunit epsilon)
- ATP5F1EP2 (ATP synthase F1 subunit epsilon pseudogene 2)
- ATP5MC1 (ATP synthase membrane subunit c locus 1)
- ATP5MC2 (ATP synthase membrane subunit c locus 2)
- ATP5MC3 (ATP synthase membrane subunit c locus 3)
- ATP5ME (ATP synthase membrane subunit e)
- ATP5MF (ATP synthase membrane subunit f)
- ATP5MG (ATP synthase membrane subunit g)
- ATP5MGL (ATP synthase membrane subunit g like)
- ATP5MJ (ATP synthase membrane subunit j)
- ATP5MK (ATP synthase membrane subunit k)
- ATP5PB (ATP synthase peripheral stalk-membrane subunit b)
- ATP5PD (ATP synthase peripheral stalk subunit d)
- ATP5PF (ATP synthase peripheral stalk subunit F6)
- ATP5PO (ATP synthase peripheral stalk subunit OSCP)
- ATP6AP2 (ATPase H+ transporting accessory protein 2)
- ATP6V0A1 (ATPase H+ transporting V0 subunit a1)
- ATP6V0A2 (ATPase H+ transporting V0 subunit a2)
- ATP6V0A4 (ATPase H+ transporting V0 subunit a4)
- ATP6V0B (ATPase H+ transporting V0 subunit b)
- ATP6V0C (ATPase H+ transporting V0 subunit c)
- ATP6V0D1 (ATPase H+ transporting V0 subunit d1)
- ATP6V0D2 (ATPase H+ transporting V0 subunit d2)
- ATP6V0E1 (ATPase H+ transporting V0 subunit e1)
- ATP6V0E2 (ATPase H+ transporting V0 subunit e2)
- ATP6V1B1 (ATPase H+ transporting V1 subunit B1)
- ATP6V1B2 (ATPase H+ transporting V1 subunit B2)
- ATP6V1C2 (ATPase H+ transporting V1 subunit C2)
- ATP6V1D (ATPase H+ transporting V1 subunit D)
- ATP6V1E2 (ATPase H+ transporting V1 subunit E2)
- ATP6V1F (ATPase H+ transporting V1 subunit F)
- ATP6V1G1 (ATPase H+ transporting V1 subunit G1)
- ATP6V1G2 (ATPase H+ transporting V1 subunit G2)
- ATP6V1G3 (ATPase H+ transporting V1 subunit G3)
- ATP6V1H (ATPase H+ transporting V1 subunit H)
- MT-ATP6 (mitochondrially encoded ATP synthase 6)
- MT-ATP8 (mitochondrially encoded ATP synthase 8)
- RNASEK (ribonuclease K)
- SPAAR (small regulatory polypeptide of amino acid response)
- TCIRG1 (T cell immune regulator 1, ATPase H+ transporting V0 subunit a3)
- VMA12 (vacuolar ATPase assembly factor VMA12)
- VMA22 (vacuolar ATPase assembly factor VMA22)
